microRNA set: MYO1B
Species: Homo sapiens
Database: miEAA, miRTarBase mature

microRNAs (14):
- hsa-miR-1-3p
- hsa-miR-145-3p
- hsa-miR-3606-3p
- hsa-miR-363-3p
- hsa-miR-3646
- hsa-miR-3662
- hsa-miR-378a-5p
- hsa-miR-4698
- hsa-miR-4703-3p
- hsa-miR-513a-3p
- hsa-miR-513c-3p
- hsa-miR-561-3p
- hsa-miR-6780b-3p
- hsa-miR-7852-3p
